cardiac ventricle formation
Bos taurus, Gene Ontology annotations

The developmental process pertaining to the initial formation of a cardiac ventricle from unspecified parts. A cardiac ventricle receives blood from a cardiac atrium and pumps it out of the heart.

Identifier: GO:0003211
Parent terms: is a cardiac chamber formation; part of cardiac ventricle morphogenesis
Child terms with annotated genes: cardiac left ventricle formation (1); cardiac right ventricle formation (2)
Aspect: biological process
Evidence codes: IEA electronic annotation; ISS sequence or structural similarity

Genes annotated directly (2):
- MEF2C (myocyte enhancer factor 2C): involved in, ISS
- MESP1 (mesoderm posterior bHLH transcription factor 1): involved in, IEA

Further genes annotated to more specific terms (2):
HAND1 HAND2
